Periventricular nodular heterotopia
Homo sapiens, Orphanet rare diseases and associated genes

Periventricular nodular heterotopia (PNH) is a brain malformation, due to abnormal neuronal migration, in which a subset of neurons fails to migrate into the developing cerebral cortex and remains as nodules that line the ventricular surface. Classical PNH is a rare X-linked dominant disorder far more frequent in females who present normal intelligence to borderline intellectual deficit, epilepsy of variable severity and extra-central nervous system signs, especially cardiovascular defects or coagulopathy. The disorder is generally associated with prenatal lethality in males.

Identifier: ORPHA:98892
Parent terms: is a Nodular neuronal heterotopia

Associated genes (7):
- ERMARD (ER membrane associated RNA degradation): disease-causing germline mutation(s), PMID:24056535
- MAP1B (microtubule associated protein 1B): disease-causing germline mutation(s) (loss of function), PMID:29738522
- TMTC3 (transmembrane O-mannosyltransferase targeting cadherins 3): disease-causing germline mutation(s) (loss of function), PMID:27773428 PMID:28973161
- NEDD4L (NEDD4 like E3 ubiquitin protein ligase): disease-causing germline mutation(s), PMID:27694961
- FLNA (filamin A): disease-causing germline mutation(s) (loss of function), PMID:20301392
- ARFGEF2 (ARF guanine nucleotide exchange factor 2): disease-causing germline mutation(s), PMID:14647276 PMID:25160555
- ARF1 (ARF GTPase 1): disease-causing germline mutation(s), PMID:28868155
